Gene list: ch25h
Organism: Homo sapiens
Source: Harmonizome dataset GeneRIF Biological Term Annotations
Set type: biological term
Association: gene-biological term associations from literature-supported statements describing functions of genes
Measurement: association by literature curation
cholesterol 25-hydroxylase. This is an intronless gene that is involved in cholesterol and lipid metabolism. The encoded protein is a membrane protein and contains clusters of histidine residues essential for catalytic activity. Unlike most other sterol hydroxylases, this enzyme is a member of a small family of enzymes that utilize diiron cofactors to catalyze the hydroxylation of hydrophobic substrates. [provided by RefSeq, Jul 2008] (NCBI Entrez Gene Database, 9023)

Genes (3):
CYP46A1, CH25H, ABCA1
